Organism: Homo sapiens
Source: DSigDB
Evidence: PubChem bioassay activity

Targets (2):
- MDM4 (MDM4 regulator of p53)
- MDM2 (MDM2 proto-oncogene)

Compound: Ursolic acid
